Organism: Homo sapiens
Source: Enrichr library Rare Diseases AutoRIF Gene Lists
Set type: genes associated with a disease
Resource: https://amp.pharm.mssm.edu/geneshot/

Genes (64):
- PIK3CA (phosphatidylinositol-4,5-bisphosphate 3-kinase catalytic subunit alpha)
- SMS (spermine synthase)
- LRP5 (LDL receptor related protein 5)
- FGFR3 (fibroblast growth factor receptor 3)
- TCOF1 (treacle ribosome biogenesis factor 1)
- PRKAR1A (protein kinase cAMP-dependent type I regulatory subunit alpha)
- SMC1A (structural maintenance of chromosomes 1A)
- RUNX2 (RUNX family transcription factor 2)
- SOX2 (SRY-box transcription factor 2)
- GLI3 (GLI family zinc finger 3)
- BAD (BCL2 associated agonist of cell death)
- RAD21 (RAD21 cohesin complex component)
- KLF4 (KLF transcription factor 4)
- SMC3 (structural maintenance of chromosomes 3)
- PCNA (proliferating cell nuclear antigen)
- MYC (MYC proto-oncogene, bHLH transcription factor)
- FBN2 (fibrillin 2)
- CTSA (cathepsin A)
- PRKACA (protein kinase cAMP-activated catalytic subunit alpha)
- CD34 (CD34 molecule)
- SLC17A5 (solute carrier family 17 member 5)
- ISOC1 (isochorismatase domain containing 1)
- DLL3 (delta like canonical Notch ligand 3)
- ABR (ABR activator of RhoGEF and GTPase)
- CTSK (cathepsin K)
- PTER (phosphotriesterase related)
- ARC (activity regulated cytoskeleton associated protein)
- FOS (Fos proto-oncogene, AP-1 transcription factor subunit)
- GSC (goosecoid homeobox)
- SOST (sclerostin)
- MESP2 (mesoderm posterior bHLH transcription factor 2)
- MAL (mal, T cell differentiation protein (MAL blood group))
- LEMD3 (LEM domain containing 3)
- HOXD13 (homeobox D13)
- NIPBL (NIPBL cohesin loading factor)
- PIP (prolactin induced protein)
- FGFR2 (fibroblast growth factor receptor 2)
- HRAS (HRas proto-oncogene, GTPase)
- HBM (hemoglobin subunit mu)
- SMAD1 (SMAD family member 1)
- CCNQ (cyclin Q)
- PTH (parathyroid hormone)
- FURIN (furin, paired basic amino acid cleaving enzyme)
- STAR (steroidogenic acute regulatory protein)
- NOG (noggin)
- KRAS (KRas proto-oncogene, GTPase)
- C3 (complement C3)
- SMAD2 (SMAD family member 2)
- HP (haptoglobin)
- HOXA2 (homeobox A2)
- PORCN (porcupine O-acyltransferase)
- HDAC8 (histone deacetylase 8)
- C2 (complement C2)
- TRIO (trio Rho guanine nucleotide exchange factor)
- CACNA1C (calcium voltage-gated channel subunit alpha1 C)
- INHA (inhibin subunit alpha)
- CD14 (CD14 molecule)
- MYO18B (myosin XVIIIB)
- GJA1 (gap junction protein alpha 1)
- CKAP4 (cytoskeleton associated protein 4)
- FGFR1 (fibroblast growth factor receptor 1)
- ANKH (ANKH inorganic pyrophosphate transport regulator)
- PDE4D (phosphodiesterase 4D)
- OSCAR (osteoclast associated Ig-like receptor)

Gene list: Dysostosis peripheral
